PMC5762365-oncotarget-08-111866-s002.xlsx-Hep Up Nor Samdown-Gene Id
Homo sapiens, Enrichr library Rummagene signatures

Study: PMC5762365
Set type: gene sets mined from supplementary tables of open-access papers
Resource: https://rummagene.com/

Labelled up (1774):
AAMP, AAR2, AASS, ABCB10, ABCF1, ABHD12, ABT1, ACAA1, ACAA2, ACADS, ACAT2, ACD, ACOT1, ACOT2, ACOT7, ACOT8, ACP1, ACSL3, ACSS2, ACTB, ACTG1, ACTR1B, ACTR5, ACVR1B, ADH5,
ADI1, ADIPOR2, ADPGK, ADPRS, ADRA2C, ADSL, ADSS2, AFG3L2, AFMID, AGFG2, AGPAT5, AGT, AHCTF1, AHCY, AHSA1, AIFM1, AIFM2, AIG1, AIMP1, AIMP2, AK3, AK4, AK4P3, AKIRIN1, AKIRIN2,
AKR1C1, AKR1C2, AKR1C3, AKR1C4, AKR7A2, AKR7A3, AKR7L, ALDH16A1, ALDH18A1, ALDH1B1, ALDH1L1, ALDH2, ALDH4A1, ALDOA, ALG14, ALG2, ALG8, ALKBH1, ALYREF, ANAPC11, ANAPC13, ANP32A, ANP32B, ANP32CP, ANXA4,
ANXA9, AP1AR, AP3S1, APEX1, APH1A, APMAP, APOC1, APOE, APRT, ARAP1, ARFGAP2, ARFRP1, ARG2, ARHGAP18, ARHGDIA, ARHGEF28, ARHGEF40, ARL4D, ARL5A, ARL6IP1, ARL6IP6, ARMC5, ARPC5, ARPC5L, ARRB1,
ASB1, ASH2L, ASL, ASNS, ASNSD1, ASPHD1, ASPSCR1, ASRGL1, ATAD2, ATAD3A, ATAD3B, ATAD3C, ATF4, ATIC, ATP5F1D, ATP5F1E, ATP5F1EP2, ATP5MC1, ATP5MC3, ATP5ME, ATP5MJ, ATP5PD, ATP5PF, ATP6V0E2, ATRAID,
ATXN7L3B, AUH, AUNIP, AURKA, AURKAIP1, AURKB, AVPI1, AXIN1, B2M, B4GALNT4, B4GALT2, B4GAT1, BANF1, BAX, BCAM, BCAP31, BCCIP, BCOR, BET1L, BFAR, BIRC5, BLMH, BLOC1S4, BOK, BOLA3,
BRCC3, BRD7, BRIX1, BRMS1, BSG, BST2, BTF3, BTN2A1, BTN2A2, BTN2A3P, BUB1B, BYSL, C1QBP, C3, CACFD1, CACYBP, CALM2, CALM3, CAMSAP3, CAPZB, CARHSP1, CASP3, CAT, CBS, CBX1,
CBX3, CCAR1, CCDC12, CCDC137, CCDC138, CCDC167, CCDC34, CCDC43, CCDC47, CCDC86, CCDC9, CCNA2, CCNB1, CCNB1IP1, CCNF, CCT2, CCT3, CCT4, CCT5, CCT6A, CCT7, CCT8, CD151, CD320, CDAN1,
CDC34, CDC42EP1, CDC42EP4, CDC45, CDC6, CDCA4, CDCA5, CDCA8, CDIPT, CDK5RAP1, CDK5RAP2, CDKN2C, CDR2, CDS2, CDT1, CDV3, CEBPB, CEBPD, CEBPG, CENPA, CENPB, CENPN, CENPO, CENPQ, CENPV,
CENPW, CENPX, CEP43, CETN2, CFAP20, CFDP1, CFL1, CHAF1A, CHCHD2, CHCHD2P9, CHCHD4, CHD1L, CHID1, CHKA, CHMP1A, CHMP4B, CHMP4BP1, CHPF, CHPT1, CHRAC1, CIAO2A, CIAO2B, CIAPIN1, CIB1, CKAP5,
CKB, CKS1B, CLIC1, CLNS1A, CLP1, CMC2, CMSS1, CMTM7, CNBP, CNDP2, CNIH1, CNKSR3, CNN3, CNOT1, CNOT9, CNP, CNPPD1, CNPY2, CNPY3, COA3, COA4, COA6, COA7, COASY, COG8,
COMMD1, COMMD5, COMMD7, COMMD9, COMT, COP1, COPB2, COPE, COPG1, COPS6, COPS8, COPS9, COQ2, COQ7, COQ8A, COX11, COX19, COX4I1, COX5A, COX5B, CPE, CPNE1, CPPED1, CPSF3, CPVL,
CRLS1, CRNKL1, CRYL1, CS, CSE1L, CSK, CSNK2A1, CSNK2A3, CSNK2B, CST3, CTDNEP1, CTDSP1, CTH, CTNNAL1, CTNNBIP1, CTNNBL1, CTPS1, CTPS2, CTSA, CTSC, CTU2, CUL1, CWC15, CWC22, CWC27,
CWF19L2, CX3CL1, CYB5A, CYBA, CYC1, DAD1, DAP, DARS2, DAXX, DBI, DCAF11, DCAF15, DCLRE1B, DCPS, DCTPP1, DCXR, DDB1, DDOST, DDRGK1, DDX1, DDX10, DDX27, DDX28, DDX39A, DDX49,
DDX54, DDX56, DECR1, DENND1A, DEPDC1B, DEPP1, DGAT1, DGUOK, DHCR24, DHCR7, DHODH, DHRS1, DHRS7B, DHX9, DKC1, DLAT, DMAC2, DMKN, DNAAF5, DNAJA1, DNAJA2, DNAJA3, DNAJB11, DNAJB2, DNAJB6,
DNAJC15, DNAJC2, DNAJC7, DNAJC8, DNPEP, DNTTIP1, DOK4, DOLK, DOLPP1, DONSON, DPH3, DPH3P1, DPM1, DRG1, DROSHA, DSN1, DTD1, DTYMK, DUS1L, DUSP11, DUSP3, DYNC1H1, DYNLL1, DYNLRB1, E2F1,
EAPP, EBAG9, EBNA1BP2, EBP, EBPL, ECH1, ECHDC1, ECI1, ECI2, ECSIT, EDF1, EED, EEF1A1, EEF1A1P5, EEF1B2, EEF1E1, EEF2K, EFCAB11, EFNA1, EHHADH, EHMT2, EID2, EIF1B, EIF2A, EIF2AK3,
EIF2B1, EIF2B2, EIF2B3, EIF2B4, EIF2S2, EIF3B, EIF3F, EIF3G, EIF3J, EIF4A3, EIF4B, EIF4EBP1, EIF4H, EIF5, EIF5A, EIF5AL1, EIF5B, EIF6, EIPR1, ELAVL1, ELP1, ELP3, ELP5, EMC7, EMC8,
EMC9, ENO1, ENO3, ENY2, EPHB4, EPN1, ERAL1, ERBB2, ERBB3, ERCC8, ERG28, ERGIC3, ERH, ERLEC1, ERLIN1, ERP29, ESD, ESF1, ESPN, ESRP2, ETF1, ETFA, ETFB, ETV4, ETV5,
EXOSC3, EXOSC4, EXOSC5, EXOSC6, EXOSC7, EXOSC8, FADS1, FAH, FAHD1, FAM171A1, FAM177A1, FAM20C, FAM222A, FAM32A, FARSA, FARSB, FASN, FASTKD5, FAU, FBL, FBXL12, FBXO2, FBXO25, FBXO5, FBXO7,
FCGRT, FDFT1, FDPS, FEN1, FGFR4, FH, FITM2, FIZ1, FKBP2, FKBP3, FN3K, FN3KRP, FOXA1, FOXRED1, FRAT2, FTSJ1, FTSJ3, FUBP1, FUCA2, FUNDC2, FUS, FXN, G6PC3, GABPB1, GADD45A,
GADD45GIP1, GALK1, GALM, GAMT, GAR1, GARS1, GATB, GCDH, GCFC2, GCNT2, GDI2, GEMIN2, GEMIN6, GEMIN7, GFER, GGCX, GGH, GGT1, GGT2P, GGT3P, GGTLC1, GGTLC2, GGTLC3, GID8, GINS1,
GINS2, GINS3, GLRX3, GLRX5, GLT8D1, GLUD1, GLUD2, GLUL, GMDS, GMEB2, GMNN, GMPPA, GMPR2, GNAS, GNG5, GNG5B, GNL3, GNPNAT1, GOLPH3, GORASP2, GOT1, GOT2, GPAA1, GPATCH3, GPATCH4,
GPER1, GPKOW, GPN1, GPRC5C, GPS1, GPT2, GPX1, GPX2, GPX3, GRPEL1, GRTP1, GSK3A, GSPT1, GSTO1, GTF3C5, GTF3C6, GTPBP4, GTSE1, GUCD1, H1-0, H1-10, H2AX, H3-3A, H3-5, HACL2,
HADHA, HADHB, HAGH, HAPSTR1, HARS1, HAT1, HAUS8, HCFC1, HDGF, HECTD1, HELLS, HES6, HIBCH, HINT1, HIRA, HIRIP3, HK2, HM13, HMCES, HMGB2, HMGCR, HMGCS1, HNRNPA0, HNRNPA1, HNRNPA1L2,
HNRNPA1L3, HNRNPA2B1, HNRNPA3, HNRNPAB, HNRNPC, HNRNPCL1, HNRNPCL2, HNRNPCL4, HNRNPD, HNRNPH3, HNRNPK, HNRNPM, HNRNPR, HNRNPU, HNRNPUL2, HPN, HS6ST1, HSBP1, HSD17B10, HSD17B11, HSD17B4, HSP90AA1, HSP90AA4P, HSP90AB1, HSP90AB3P,
HSP90B1, HSP90B2P, HSPA1B, HSPA4, HSPA5, HSPA9, HSPBP1, HSPD1, HSPE1, HTATSF1, HTRA2, IARS1, IARS2, ID1, IDH1, IDH2, IDH3B, IFNGR2, IFRD2, IFT52, IGHMBP2, ILF2, ILKAP, IMMT, IMP3,
IMP4, IMPA2, ING5, INSIG2, IQGAP2, IRGQ, IRX3, ISOC1, ISOC2, IST1, ITFG1, ITGB1BP1, ITPA, IVD, IWS1, JAGN1, JMJD6, JTB, JUND, KARS1, KAT8, KATNA1, KATNB1, KAZALD1, KBTBD7,
KCTD3, KCTD5, KDELR1, KDELR2, KDM1A, KDM2B, KGD4, KHDRBS1, KHK, KIAA2013, KIF15, KIF22, KIF2C, KIF4A, KIF4B, KIFC1, KIN, KLHDC2, KLHDC3, KLHDC4, KNOP1, KPNA2, KRT10, KTI12, L3MBTL2,
LANCL2, LAPTM4A, LAPTM4B, LARP1B, LAS1L, LBR, LCMT1, LDHA, LEO1, LIG1, LIN52, LMAN2, LMAN2L, LMNB1, LMNB2, LMO4, LONP1, LRIF1, LRIG1, LRIG3, LRP3, LRP5, LRPAP1, LRPPRC, LRRC47,
LRRC59, LRRC61, LRRC8D, LSM10, LSM14B, LSM3, LSM5, LSM6, LSM7, LSS, LYAR, LYPLA2, LYRM1, LYRM4, MACROH2A2, MAD1L1, MAD2L1, MAD2L1BP, MAF1, MAGED1, MAGOH, MAGOHB, MAIP1, MALSU1, MANBAL,
MANEAL, MANF, MAOB, MAP1LC3B, MAP1LC3B2, MAP2K3, MAP3K11, MAPK3, MAPKAPK5, MAPRE1, MARCKSL1, MARS1, MARS2, MAT1A, MAZ, MBD3, MBIP, MCAT, MCFD2, MCM2, MCM3, MCM5, MCM7, MCM8, MDH1,
MDK, MDN1, MEA1, MED16, MED28, MED4, MED6, MED8, MED9, MELK, METTL21A, METTL22, MFF, MFSD11, MGAT1, MGST1, MGST2, MINPP1, MIS18A, MIX23, MKKS, MKS1, MLH1, MMAB, MMD,
MMUT, MOCOS, MOGS, MORC2, MORF4L2, MPC1, MPC2, MPHOSPH10, MPHOSPH6, MPLKIP, MPST, MPV17L2, MRFAP1, MRFAP1L1, MRGBP, MRM2, MRM3, MRPL10, MRPL11, MRPL12, MRPL13, MRPL14, MRPL15, MRPL18, MRPL19,
MRPL2, MRPL21, MRPL22, MRPL23, MRPL27, MRPL28, MRPL3, MRPL33, MRPL34, MRPL35, MRPL36, MRPL37, MRPL39, MRPL4, MRPL44, MRPL47, MRPL50, MRPL52, MRPL55, MRPL58, MRPL9, MRPS12, MRPS14, MRPS16, MRPS18A,
MRPS18B, MRPS18C, MRPS2, MRPS23, MRPS26, MRPS28, MRPS34, MRPS35, MRPS5, MRPS7, MRPS9, MRS2, MRTO4, MSH6, MSL1, MT1X, MT2A, MTERF4, MTF2, MTFR2, MTHFD1, MTHFD1L, MTHFD2, MTX2, MVD,
MVK, MYADM, MYBL2, MYDGF, MYG1, MZT2A, MZT2B, NAA11, NADK2, NAE1, NAGLU, NAGPA, NANS, NAP1L4, NARF, NARS2, NASP, NAT10, NCAPG, NCAPH, NCAPH2, NCBP2, NCBP2L, NCLN, NDC80,
NDRG2, NDUFA1, NDUFA10, NDUFAB1, NDUFAF2, NDUFAF4, NDUFAF5, NDUFAF6, NDUFAF8, NDUFB10, NDUFB11, NDUFB9, NDUFC1, NDUFC2, NDUFC2-KCTD14, NDUFS3, NDUFS5, NDUFS6, NDUFS8, NEDD8, NEK3, NEK6, NELFA, NELFB, NEU1,
NFIL3, NFKB1, NFKBIB, NGDN, NGLY1, NHERF1, NHERF2, NIF3L1, NIFK, NINJ1, NIP7, NKAP, NLE1, NME1, NME4, NOB1, NOC2L, NOC4L, NOL10, NOL11, NOL6, NOMO1, NOMO2, NOMO3, NOP14,
NOP16, NOP56, NOP58, NOP9, NOTUM, NPM1, NPM3, NR2F6, NRBP1, NRF1, NRM, NRSN2, NSDHL, NSFL1C, NSL1, NSMCE4A, NSUN5, NSUN5P2, NT5C3B, NT5DC2, NTHL1, NTMT1, NUBP1, NUBP2, NUCLEOLIN,
NUDC, NUDCD1, NUDT15, NUDT16L1, NUDT21, NUF2, NUFIP1, NUP155, NUP205, NUP35, NUP85, NUP93, NUS1, NUTF2, NXT1, OAF, OARD1, OBI1, ODC1, OGFOD3, OGFR, OGG1, OIP5, ORC1, ORC6,
ORMDL3, OS9, OST4, OSTC, OSTF1, OXA1L, P3H1, P3H4, P4HA1, P4HB, PA2G4, PACSIN3, PAH, PAICS, PAK1IP1, PAK4, PALB2, PANK1, PANK2, PARL, PARP1, PBDC1, PBX2, PCBP1, PCCA,
PCCB, PCIF1, PCK2, PCM1, PCMT1, PCNA, PCNX3, PCYT2, PDAP1, PDCD2, PDCD5, PDHA1, PDHB, PDHX, PDIA3, PDIA4, PDIA5, PDIA6, PDLIM1, PDRG1, PDXDC1, PDXDC2P, PEBP1, PECR, PEDS1,
PEDS1-UBE2V1, PEG10, PELO, PELP1, PEMT, PEPD, PES1, PEX11B, PEX5, PFDN2, PFDN4, PFDN6, PFKL, PFN1, PGAM1, PGAM4, PGM1, PGP, PGRMC1, PGRMC2, PHB1, PHB2, PHF14, PHF5A, PHGDH,
PHPT1, PIEZO1, PIGH, PIGT, PIGU, PIM1, PIN4, PITHD1, PITPNB, PKIG, PKMYT1, PKN3, PLA2G15, PLEKHJ1, PLK1, PLOD3, PLRG1, PLS3, PMM1, PMM2, PMPCA, PNKD, PNPLA2, PNPT1, POC1A,
POGLUT2, POLA1, POLDIP2, POLE3, POLE4, POLR1C, POLR1H, POLR2D, POLR2E, POLR2F, POLR3B, POLR3D, POLR3H, POLR3K, POP7, POR, PPIB, PPID, PPIF, PPIG, PPIL1, PPIL3, PPM1G, PPP1R16A, PPP1R3E,
PPP1R7, PPP2R1A, PPP2R3C, PPP4C, PPRC1, PPT2, PQBP1, PRADC1, PRC1, PRDX4, PRDX6, PREB, PRELID1, PRIM1, PRKAR1A, PRKAR1B, PRMT2, PRMT5, PRPF19, PRPF31, PRPF6, PRPS1, PRPSAP1, PRR11, PRXL2A,
PSAT1, PSKH1, PSMA5, PSMA6, PSMA7, PSMB1, PSMB2, PSMB5, PSMB6, PSMB7, PSMC2, PSMC3, PSMC4, PSMC5, PSMC6, PSMD10, PSMD11, PSMD12, PSMD14, PSMD3, PSMD4, PSMD7, PSME1, PSME2, PSME4,
PSMG1, PSMG4, PSPC1, PSPH, PTDSS2, PTGES2, PTGES3, PTPMT1, PTRH2, PUF60, PUM3, PUS1, PWP1, PXDC1, PYCR1, PYGL, PYM1, QARS1, QDPR, QPRT, RAB1A, RAB32, RAB3GAP1, RAB4A, RAB6A,
RAB6C, RAB6D, RABEPK, RABGGTB, RABL6, RAD51, RAD54L, RAE1, RALY, RAN, RANBP1, RANGAP1, RARS1, RARS2, RASSF1, RASSF4, RBCK1, RBFA, RBM10, RBM14, RBM14-RBM4, RBM28, RBM42, RBM45, RBPMS,
RCC1, RCC2, RDH14, RECQL4, REEP4, REEP6, REXO4, RFC1, RFC2, RFC3, RFC4, RFFL, RFNG, RHOU, RING1, RIPK2, RMI2, RMND1, RNASEH2C, RNASET2, RNF113A, RNF114, RNF126, RNF149, RNF166,
RNF181, RNF26, RNF34, RNF5, RNF8, RNPEPL1, RNPS1, RPA2, RPA3, RPE, RPEL1, RPF2, RPIA, RPL13, RPL13A, RPL14, RPL19, RPL23, RPL27, RPL27A, RPL30, RPL31, RPL37A, RPL37AP8, RPL4,
RPL7L1, RPL9, RPLP2, RPN1, RPN2, RPS12, RPS13, RPS15A, RPS19, RPS19BP1, RPS21, RPS23, RPS24, RPS27A, RPS3, RPS5, RPS6KB2, RPS7, RPS9, RPUSD2, RPUSD4, RRM1, RRM2, RRP1, RRP15,
RRP36, RRP7A, RRP7BP, RRP9, RRS1, RSL1D1, RTCB, RTF2, RTKN, RWDD1, SAAL1, SAC3D1, SACK1D, SAE1, SAFB, SAMM50, SAP30BP, SAPCD2, SAR1B, SARDH, SBDS, SC5D, SCAMP2, SCAMP3, SCAND1,
SCARB1, SCCPDH, SCD, SCO1, SCYL1, SDF2L1, SDHA, SDHAF1, SDHC, SEC11C, SEC13, SEC24D, SEC61A1, SEC61B, SEC61G, SELENOP, SELENOS, SEM1, SEMA6B, SEPHS1, SEPHS2, SERBP1, SERF2, SERGEF, SERPINA1,
SERPINF1, SERPINH1, SF3A3, SF3B2, SF3B3, SF3B5, SFT2D1, SFXN2, SFXN4, SGF29, SGK1, SGSH, SGTA, SH3GL1, SHCBP1, SHF, SHMT1, SHMT2, SIAH2, SIRAL2, SIVA1, SKA2, SKP2, SLC16A3, SLC17A9,
SLC19A1, SLC19A2, SLC25A1, SLC25A10, SLC25A13, SLC25A33, SLC25A42, SLC26A1, SLC27A4, SLC29A4, SLC2A6, SLC30A5, SLC31A1, SLC35A2, SLC35B1, SLC35C1, SLC35D2, SLC35H1, SLC38A5, SLC39A14, SLC39A3, SLC39A4, SLC39A7, SLC43A1, SLC46A1,
SLC49A4, SLC4A1AP, SLC52A1, SLC52A2, SLC61A1, SLC66A2, SLC67A2, SLC7A5, SLIRP, SMARCB1, SMARCD2, SMC3, SMCO4, SMIM12, SMOX, SMS, SMU1, SMYD5, SNF8, SNRNP25, SNRNP35, SNRNP40, SNRNP48, SNRPA, SNRPB,
SNRPB2, SNRPC, SNRPD1, SNRPD3, SNRPE, SNRPF, SNRPG, SNRPGP15, SNU13, SNX1, SNX15, SNX17, SNX4, SNX5, SNX8, SORD, SOX12, SOX13, SP5, SPAG5, SPAG7, SPATA2L, SPC25, SPCS1, SPCS2,
SPDL1, SPINDOC, SPOP, SPOUT1, SPR, SQLE, SRM, SRP19, SRP54, SRP68, SRPRB, SRRD, SRRT, SRSF1, SRSF2, SRSF4, SRSF7, SSB, SSNA1, SSR1, SSR3, SSRP1, ST3GAL2, ST6GALNAC4, ST6GALNAC6,
STARD10, STARD7, STIP1, STK25, STK39, STOML2, STRADB, STT3A, STX4, STX5, SUB1, SUCLG1, SUGT1, SULT1A1, SULT1A2, SULT1A3, SULT1A4, SUMO2, SUMO3, SUN2, SUPT16H, SUPT3H, SURF4, SURF6, SUV39H1,
SUV39H2, SYNGR2, SYS1, TACC3, TACO1, TADA1, TAF11, TAF4, TARDBP, TARS1, TBC1D10B, TBCB, TBCC, TBL2, TBL3, TCEA3, TCP1, TDP2, TEAD4, TEDC2, TERF2IP, TFAM, TFAP4, TFB1M, TFB2M,
TGFBI, TGIF2, THAP11, THAP4, THEM6, THOC5, TIMCC, TIMM10, TIMM10B, TIMM13, TIMM17A, TIMM17B, TIMM21, TIMM29, TIMM44, TIMM50, TIMM8A, TIMM8B, TIMM9, TINF2, TIPE1, TK1, TKFC, TLCD3A, TLNRD1,
TM7SF2, TM9SF2, TMA16, TMCO1, TMED2, TMED3, TMED9, TMEM101, TMEM11, TMEM115, TMEM126A, TMEM147, TMEM150A, TMEM177, TMEM186, TMEM203, TMEM208, TMEM216, TMEM223, TMEM230, TMEM256, TMEM258, TMEM41A, TMEM43, TMEM45A,
TMEM53, TMEM70, TMEM97, TMEM98, TMUB1, TMX2, TNFRSF1A, TOLLIP, TOM1, TOMM20, TOMM22, TOMM40, TOMM70, TONSL, TOP2A, TOP2B, TOP3A, TOR3A, TP53RK, TPD52L2, TPI1, TPRG1L, TPRKB, TPRN, TPX2,
TRAP1, TRAPPC2L, TRIAP1, TRIB3, TRIM24, TRIM27, TRIM28, TRIM47, TRIP13, TRIR, TRMO, TRMT6, TRMT61A, TRMU, TSEN54, TSFM, TSLIG1, TSN, TSPAN3, TSPAN6, TSR2, TSSC4, TTC27, TTC38, TUBB,
TUBD1, TUBG1, TUFM, TUSC2, TWF2, TXNDC11, TXNDC12, TXNDC9, TXNL4A, TXNRD2, TYMS, TYW3, U2AF1, U2AF2, UBA2, UBA5, UBE2C, UBE2D2, UBE2E3, UBE2F, UBE2I, UBE2J2, UBE2L3, UBE2L5, UBE2L6,
UBL4A, UBTD2, UBTF, UCHL5, UCK1, UGDH, UMPS, UNC50, UNG, UPF1, UQCC1, UQCC3, UQCC4, UQCC6, UQCR10, UQCRC1, UQCRC2, UQCRFS1, UQCRFS1P1, URM1, UROD, USF2, USP39, USP7, UTP18,
UTP3, UTP6, UXS1, VAMP3, VAMP8, VASN, VASP, VAT1, VCP, VDAC1, VDAC3, VPS25, VPS33A, VPS4A, VPS54, VRK1, VTA1, VTI1A, WBP11, WBP4, WDR12, WDR18, WDR4, WDR45B, WDR46,
WDR5, WDR74, WDR83OS, WEE1, WFS1, WRAP53, WRNIP1, WTAP, XBP1, XRCC1, XRCC5, XRCC6, XRN2, XXYLT1, YARS1, YARS2, YBX1, YEATS4, YIPF4, YIPF5, ZBED3, ZBTB2, ZC3H15, ZCCHC9, ZDHHC4,
ZFAND2A, ZFAND2B, ZFP36L2, ZFP64, ZGPAT, ZMAT2, ZMPSTE24, ZMYND19, ZNF263, ZNF282, ZNF408, ZNF444, ZNF622, ZNF787, ZNF830, ZNG1A, ZNG1B, ZNG1C, ZNG1E, ZNG1F, ZNRD2, ZNRF1, ZW10, ZWINT
